BACH1 (BTB domain and CNC homolog 1)
Homo sapiens, ChEA3 tissue library, hematopoietic

Content: genes co-expressed with the factor in samples of this tissue

Co-expressed genes (300):
RPL6P2 CTC-280C13.1 HIGD1AP9 ACVR1C DIP2B RPL13AP2 OR3A3 CD300E TLR2 L3MBTL4 RP11-479F13.1 SGK1 KCNIP2 KLF13 STX11 TLR4 RAB14 SCML1 FOSL2 CCR1 IFNGR1 ITPRID2 CASP7 ELF4 PELI1
SERTAD2 AHR PIM3 GIMAP5 CCNL1 ARL8A SNX18 DPYD GABARAPL1 ZDHHC20 CHMP4B ACSL1 BCL6 PFKFB3 TXNIP ZC3H12A GBP7 MTMR14 MCL1 PLEKHM2 PLEKHO2 FMNL1 HIGD1AP16 RP3-468K18.6 UBQLN1
TNFAIP3 RAB8B JUNB DOCK2 THEMIS2 NAMPT CSRNP1 BTG1 UBAP1 SLC6A6 JMJD1C SP1 DMXL2 UBE2D1 SGK3 UBN1 ARHGEF6 ITGB2 TMPPE MED13L PREX1 RELT PPTC7 GNA13 EHD1
PPP1R15A WDFY3 ARRB2 MRPS36P4 CTSS RNF19B FBRS NCF2 PLEKHF2 RLIM SOCS3 PTP4A1 DYRK1A FTOP1 SPI1 OR10H2 FURIN ITM2B AREG TET3 EGR1 HLA-B DOK3 MTND6P19 HELZ2
SLC9A8 RNF6 PRDM12 VSIR IL10RA NFKBIA EFHD2 PER1 NUFIP2 TNFAIP2 AHNAK RARA TGOLN2 TKTL2 ADAM8 MPEG1 ATP2B1 CDKN1B SBNO2 SPOPL KLHL11 CSGALNACT2 MAFB MIDN AQP9
KCTD12 GASK1B MAPKAPK2 ANXA1 RP11-272L13.4 NFKBIZ GAS7 CPEB2 RPL12P7 PTGER4 H1-10 OR2C3 STK10 AC080125.1 TREM1 TMEM170B RIPOR2 SIRT7 CHPF2 RP11-409K15.1 BTG2 IL13RA1 WASH5P CD93 VCAN
OSGIN2 CCDC71L CDKN2D AP000769.1 CYTH1 IRAK3 RAB5C GBP4 IRF2BP2 SLC15A3 IRS2 PSAP ZSCAN2 SMPDL3A CXCL8 RP11-863K10.4 RP11-566F5.1 ATXN1L RNF166 AC124914.3 GMEB2 DHX38 NDUFA10 OGFR PTBP3
AGFG1 RFLNB HIGD1AP1 KLF6 FEM1C MTPN MXD1 RP11-629O1.3 ARFGEF2 EHBP1L1 AC093162.5 TLR8 SH3BP2 CEBPB UBC GTPBP1 REL APLP2 ITGAM TCF3P1 PEX5L OTUD1 RP11-470B22.1 SLC36A1 PLCG2
ETS2 FCGR1BP GPCPD1 ATP11B KRT8P46 SMCHD1 ZNF217 GNAQP1 BRD2 ALOX5 SERPINA1 NRSN1 BCL3 CD84 HLA-C PIK3R5 GRINA ASTL SOD2 DDX3X PPP3R1 ZBTB7B MTCH1 LTB4R2 CYBB
SLC30A1 SRSF5 RIMBP3C PNPLA2 LIPN KIF5B HAPSTR1 SP3 MARCKSL1P1 CAMSAP2 KDM2A KHNYN TRIO FUT4 TCIRG1 CPEB4 UPP1 RIN3 TEPSIN C3AR1 ZFAND3 PICALM CHMP4BP1 FOXO4 IL1RN
TRIB1 PHLDA1 HIPK1 KLHL15 LYN VIM RPA2P3 HLA-A MEF2D CLASRP DND1P1 IL6 BCL2A1 RP11-1396O13.14 QKI CDCA4P4 SLC8A1 CYRIA AC013444.1 MAP3K1 RALGDS MAPK8IP3 ULK1 AKIRIN1 SFPQ
CSNK1D CYTIP SERPINB2 PBX2 LAPTM4A DENND3 CREG1 NBEAL2 STIMATE-MUSTN1 GLUL FLNA ZFAND5 XPO5 PPP1R15B FZR1 NCKAP1L MAP7D1 RP1-229K20.5 JDP2 SAMSN1 HEBP2 FYRD1 CARD19 SPTY2D1 SUN2
